# adenosine nucleosidase activity

Organism: Escherichia coli K-12
Source: Gene Ontology annotations
Aspect: molecular function
Evidence codes: IDA direct assay

Catalysis of the reaction: adenosine + H2O = D-ribose + adenine.

Genes annotated directly (1):
- rihC (ribonucleoside hydrolase RihC): enables, IDA PMID:11027694

Identifier: GO:0047622
Parent terms: is a purine nucleosidase activity
